# respiratory growth: decreased rate (part 2 of 3)

Organism: Saccharomyces cerevisiae S288C
Source: Saccharomyces Genome Database phenotype annotations

Growth while utilizing a nonfermentable carbon source.

Genes whose perturbation gives this phenotype, continued:
- ISA2: null, homozygous diploid, competitive growth, glycerol, ethanol, lactate medium PMID:12134146
- ISC1: null, classical genetics, nonfermentable carbon source (glycerol) PMID:19179331
- ISM1: null, homozygous diploid, competitive growth, glycerol, ethanol, lactate medium PMID:12134146
- IST3: null, systematic mutation set, glycerol carbon source PMID:11907266
- KAP123: null, homozygous diploid, competitive growth, glycerol, ethanol, lactate medium PMID:12134146
- KGD1: null, homozygous diploid, competitive growth, glycerol, ethanol, lactate medium PMID:12134146
- KGD2: null, homozygous diploid, competitive growth, glycerol, ethanol, lactate medium PMID:12134146
- KHA1: null, homozygous diploid, competitive growth, glycerol, ethanol, lactate medium PMID:12134146
- LAT1: null, homozygous diploid, competitive growth, glycerol, ethanol, lactate medium PMID:12134146
- LCB5: null, homozygous diploid, competitive growth, glycerol, ethanol, lactate medium PMID:12134146
- LHS1: null, heterozygous diploid PMID:27346163
- LIP2: null, homozygous diploid, competitive growth, glycerol, ethanol, lactate medium PMID:12134146; null, large-scale survey, nonfermentable carbon source (2% glycerol) PMID:19300474
- LIP5: null, homozygous diploid, competitive growth, glycerol, ethanol, lactate medium PMID:12134146
- LPD1: null, homozygous diploid, competitive growth, glycerol, ethanol, lactate medium PMID:12134146
- LSC1: null, large-scale survey, nonfermentable carbon source (2% glycerol) PMID:19300474
- MAC1: null, homozygous diploid, competitive growth, glycerol, ethanol, lactate medium PMID:12134146
- MAK3: null, classical genetics, nonfermentable carbon source, significant growth defect in liquid media with glycerol or sodium acetate as carbon source; similar  PMID:33600573; null, classical genetics, non-fermentable carbon source, reduction in growth relative to wt on glycerol-containing media during exponential phase PMID:36567016
- MAM33: null, homozygous diploid, competitive growth, glycerol, ethanol, lactate medium PMID:12134146; null, large-scale survey, nonfermentable carbon source (2% glycerol) PMID:19300474
- MBA1: null, homozygous diploid, competitive growth, glycerol, ethanol, lactate medium PMID:12134146
- MBP1: null, homozygous diploid, competitive growth, glycerol, ethanol, lactate medium PMID:12134146
- MCT1: null, homozygous diploid, competitive growth, glycerol, ethanol, lactate medium PMID:12134146
- MDH1: null, homozygous diploid, competitive growth, glycerol, ethanol, lactate medium PMID:12134146
- MDJ1: null, homozygous diploid, competitive growth, glycerol, ethanol, lactate medium PMID:12134146
- MDL2 (ATP-binding cassette permease MDL2): null, homozygous diploid, competitive growth, glycerol, ethanol, lactate medium PMID:12134146
- MDM12: null, homozygous diploid, competitive growth, glycerol, ethanol, lactate medium PMID:12134146
- MDM30: null, homozygous diploid, competitive growth, glycerol, ethanol, lactate medium PMID:12134146
- MDM34: null, systematic mutation set, glycerol carbon source PMID:11907266
- MDM35: null, homozygous diploid, competitive growth, glycerol, ethanol, lactate medium PMID:12134146
- MDM38 (ribosome-binding protein MDM38): null, homozygous diploid, competitive growth, glycerol, ethanol, lactate medium PMID:12134146
- MEF1: null, homozygous diploid, competitive growth, glycerol, ethanol, lactate medium PMID:12134146
- MEF2: null, homozygous diploid, competitive growth, glycerol, ethanol, lactate medium PMID:12134146
- MET18: null, homozygous diploid, competitive growth, glycerol, ethanol, lactate medium PMID:12134146
- MET7: null, homozygous diploid, competitive growth, glycerol, ethanol, lactate medium PMID:12134146
- MFM1: null, systematic mutation set, glycerol carbon source PMID:11907266; null, homozygous diploid, competitive growth, glycerol, ethanol, lactate medium PMID:12134146
- MGM1: null, homozygous diploid, competitive growth, glycerol, ethanol, lactate medium PMID:12134146
- MGM101: null, homozygous diploid, competitive growth, glycerol, ethanol, lactate medium PMID:12134146
- MGR2: null, homozygous diploid, competitive growth, glycerol, ethanol, lactate medium PMID:12134146
- MHR1 (mitochondrial 54S ribosomal protein mL67 MHR1): null, homozygous diploid, competitive growth, glycerol, ethanol, lactate medium PMID:12134146
- MIC19: null, large-scale survey, nonfermentable carbon source (2% glycerol) PMID:19300474
- MIC27: null, large-scale survey, nonfermentable carbon source (2% glycerol) PMID:19300474
- MIC60: null, homozygous diploid, competitive growth, glycerol, ethanol, lactate medium PMID:12134146; reduction of function, classical genetics, nonfermentable carbon source, growth delay on non-fermentable medium at 28°C; respiration rate restored by treatment with nifuroxa PMID:39478664
- MIG3: null, homozygous diploid, competitive growth, glycerol, ethanol, lactate medium PMID:12134146
- MIP1: null, homozygous diploid, competitive growth, glycerol, ethanol, lactate medium PMID:12134146
- MIR1: null, homozygous diploid, competitive growth, glycerol, ethanol, lactate medium PMID:12134146
- MIS1: null, classical genetics, growth on nonfermentable carbon sources; lag time upon inoculation into nonfermentable carbon source PMID:10781559; null, homozygous diploid, competitive growth, glycerol, ethanol, lactate medium PMID:12134146
- MLH1 (mismatch repair ATPase MLH1): null, homozygous diploid, competitive growth, glycerol, ethanol, lactate medium PMID:12134146
- MLS1: null, homozygous diploid, competitive growth, glycerol, ethanol, lactate medium PMID:12134146
- MMM1: null, homozygous diploid, competitive growth, glycerol, ethanol, lactate medium PMID:12134146
- MNE1 (Mne1p): null, homozygous diploid, competitive growth, glycerol, ethanol, lactate medium PMID:12134146
- MNN9 (mannosyltransferase complex subunit MNN9): null, large-scale survey, nonfermentable carbon source (2% glycerol) PMID:19300474
- MOG1: null, homozygous diploid, competitive growth, glycerol, ethanol, lactate medium PMID:12134146
- MON2: null, homozygous diploid, competitive growth, glycerol, ethanol, lactate medium PMID:12134146
- MOT2: null, homozygous diploid, competitive growth, glycerol, ethanol, lactate medium PMID:12134146
- MRF1: null, homozygous diploid, competitive growth, glycerol, ethanol, lactate medium PMID:12134146
- MRH4: null, systematic mutation set, glycerol carbon source PMID:11907266; null, homozygous diploid, competitive growth, glycerol, ethanol, lactate medium PMID:12134146
- MRM1: null, homozygous diploid, competitive growth, glycerol, ethanol, lactate medium PMID:12134146
- MRP1 (mitochondrial 37S ribosomal protein mS43 MRP1): null, homozygous diploid, competitive growth, glycerol, ethanol, lactate medium PMID:12134146
- MRP13: null, homozygous diploid, competitive growth, glycerol, ethanol, lactate medium PMID:12134146
- MRP17: null, homozygous diploid, competitive growth, glycerol, ethanol, lactate medium PMID:12134146
- MRP2: null, homozygous diploid, competitive growth, glycerol, ethanol, lactate medium PMID:12134146
- MRP20: null, homozygous diploid, competitive growth, glycerol, ethanol, lactate medium PMID:12134146
- MRP21: null, homozygous diploid, competitive growth, glycerol, ethanol, lactate medium PMID:12134146
- MRP35: null, large-scale survey, nonfermentable carbon source (2% glycerol) PMID:19300474
- MRP49: null, homozygous diploid, competitive growth, glycerol, ethanol, lactate medium PMID:12134146; null, large-scale survey, nonfermentable carbon source (2% glycerol) PMID:19300474
- MRP51: null, homozygous diploid, competitive growth, glycerol, ethanol, lactate medium PMID:12134146; null, large-scale survey, nonfermentable carbon source (2% glycerol) PMID:19300474
- MRP7: null, homozygous diploid, competitive growth, glycerol, ethanol, lactate medium PMID:12134146
- MRPL1: null, classical genetics, nonfermentable carbon source (glycerol) PMID:10929718; null, systematic mutation set, glycerol carbon source PMID:11907266; null, homozygous diploid, competitive growth, glycerol, ethanol, lactate medium PMID:12134146
- MRPL10: null, homozygous diploid, competitive growth, glycerol, ethanol, lactate medium PMID:12134146
- MRPL11: null, homozygous diploid, competitive growth, glycerol, ethanol, lactate medium PMID:12134146
- MRPL15: null, homozygous diploid, competitive growth, glycerol, ethanol, lactate medium PMID:12134146
- MRPL16: null, homozygous diploid, competitive growth, glycerol, ethanol, lactate medium PMID:12134146
- MRPL17 (mitochondrial 54S ribosomal protein mL46 MRPL17): null, homozygous diploid, competitive growth, glycerol, ethanol, lactate medium PMID:12134146; null, large-scale survey, nonfermentable carbon source (2% glycerol) PMID:19300474
- MRPL20 (mitochondrial 54S ribosomal protein mL58 MRPL20): null, homozygous diploid, competitive growth, glycerol, ethanol, lactate medium PMID:12134146
- MRPL22: null, homozygous diploid, competitive growth, glycerol, ethanol, lactate medium PMID:12134146
- MRPL23: null, homozygous diploid, competitive growth, glycerol, ethanol, lactate medium PMID:12134146
- MRPL24: null, homozygous diploid, competitive growth, glycerol, ethanol, lactate medium PMID:12134146
- MRPL25: null, homozygous diploid, competitive growth, glycerol, ethanol, lactate medium PMID:12134146
- MRPL27: null, homozygous diploid, competitive growth, glycerol, ethanol, lactate medium PMID:12134146
- MRPL28: null, homozygous diploid, competitive growth, glycerol, ethanol, lactate medium PMID:12134146
- MRPL31: null, homozygous diploid, competitive growth, glycerol, ethanol, lactate medium PMID:12134146
- MRPL32: null, homozygous diploid, competitive growth, glycerol, ethanol, lactate medium PMID:12134146
- MRPL33: null, homozygous diploid, competitive growth, glycerol, ethanol, lactate medium PMID:12134146
- MRPL35: null, homozygous diploid, competitive growth, glycerol, ethanol, lactate medium PMID:12134146
- MRPL37: null, homozygous diploid, competitive growth, glycerol, ethanol, lactate medium PMID:12134146
- MRPL38: null, homozygous diploid, competitive growth, glycerol, ethanol, lactate medium PMID:12134146
- MRPL39: null, homozygous diploid, competitive growth, glycerol, ethanol, lactate medium PMID:12134146
- MRPL4: null, homozygous diploid, competitive growth, glycerol, ethanol, lactate medium PMID:12134146
- MRPL40: null, homozygous diploid, competitive growth, glycerol, ethanol, lactate medium PMID:12134146; reduction of function, classical genetics, glycerol carbon source PMID:19783770
- MRPL49: null, homozygous diploid, competitive growth, glycerol, ethanol, lactate medium PMID:12134146
- MRPL51: null, homozygous diploid, competitive growth, glycerol, ethanol, lactate medium PMID:12134146
- MRPL6 (mitochondrial 54S ribosomal protein uL6m MRPL6): null, homozygous diploid, competitive growth, glycerol, ethanol, lactate medium PMID:12134146
- MRPL7 (mitochondrial 54S ribosomal protein uL5m MRPL7): null, homozygous diploid, competitive growth, glycerol, ethanol, lactate medium PMID:12134146
- MRPL8: null, homozygous diploid, competitive growth, glycerol, ethanol, lactate medium PMID:12134146
- MRPL9: null, homozygous diploid, competitive growth, glycerol, ethanol, lactate medium PMID:12134146
- MRPS12: null, homozygous diploid, competitive growth, glycerol, ethanol, lactate medium PMID:12134146
- MRPS16: null, homozygous diploid, competitive growth, glycerol, ethanol, lactate medium PMID:12134146
- MRPS17: null, homozygous diploid, competitive growth, glycerol, ethanol, lactate medium PMID:12134146
- MRPS28 (mitochondrial 37S ribosomal protein uS15m MRPS28): null, homozygous diploid, competitive growth, glycerol, ethanol, lactate medium PMID:12134146
- MRPS35: null, homozygous diploid, competitive growth, glycerol, ethanol, lactate medium PMID:12134146
- MRPS5: null, homozygous diploid, competitive growth, glycerol, ethanol, lactate medium PMID:12134146
- MRPS8: null, homozygous diploid, competitive growth, glycerol, ethanol, lactate medium PMID:12134146
- MRS1: null, homozygous diploid, competitive growth, glycerol, ethanol, lactate medium PMID:12134146
- MRS2: null, systematic mutation set, glycerol carbon source PMID:11907266; null, homozygous diploid, competitive growth, glycerol, ethanol, lactate medium PMID:12134146
- MRX1: null, homozygous diploid, competitive growth, glycerol, ethanol, lactate medium PMID:12134146
- MRX14: null, homozygous diploid, competitive growth, glycerol, ethanol, lactate medium PMID:12134146
- MRX8 (translation initiation/elongation factor MRX8): null, homozygous diploid, competitive growth, glycerol, ethanol, lactate medium PMID:12134146; null, classical genetics, glycerol PMID:34432493
- MSC6: null, homozygous diploid, competitive growth, glycerol, ethanol, lactate medium PMID:12134146; null, large-scale survey, nonfermentable carbon source (2% glycerol) PMID:19300474
- MSD1: null, homozygous diploid, competitive growth, glycerol, ethanol, lactate medium PMID:12134146
- MSE1 (glutamate--tRNA ligase MSE1): null, homozygous diploid, competitive growth, glycerol, ethanol, lactate medium PMID:12134146
- MSF1: null, homozygous diploid, competitive growth, glycerol, ethanol, lactate medium PMID:12134146
- MSH1: null, homozygous diploid, competitive growth, glycerol, ethanol, lactate medium PMID:12134146
- MSK1: null, homozygous diploid, competitive growth, glycerol, ethanol, lactate medium PMID:12134146
- MSL1 (U2 snRNP complex subunit MSL1): null, homozygous diploid, competitive growth, glycerol, ethanol, lactate medium PMID:12134146
- MSM1 (methionine--tRNA ligase MSM1): null, homozygous diploid, competitive growth, glycerol, ethanol, lactate medium PMID:12134146
- MSN5 (karyopherin MSN5): null, homozygous diploid, competitive growth, glycerol, ethanol, lactate medium PMID:12134146
- MSR1: null, homozygous diploid, competitive growth, glycerol, ethanol, lactate medium PMID:12134146
- MSS116: null, homozygous diploid, competitive growth, glycerol, ethanol, lactate medium PMID:12134146
- MSS18: null, homozygous diploid, competitive growth, glycerol, ethanol, lactate medium PMID:12134146
- MSS2: null, homozygous diploid, competitive growth, glycerol, ethanol, lactate medium PMID:12134146
- MSS51: null, homozygous diploid, competitive growth, glycerol, ethanol, lactate medium PMID:12134146
- MSW1: null, homozygous diploid, competitive growth, glycerol, ethanol, lactate medium PMID:12134146; reduction of function, classical genetics, ethanol | elevated temperature (37°C) PMID:30920170
- MSY1: null, homozygous diploid, competitive growth, glycerol, ethanol, lactate medium PMID:12134146
- MTF1: null, homozygous diploid, competitive growth, glycerol, ethanol, lactate medium PMID:12134146
- MTF2: null, homozygous diploid, competitive growth, glycerol, ethanol, lactate medium PMID:12134146
- MTG1: null, homozygous diploid, competitive growth, glycerol, ethanol, lactate medium PMID:12134146
- MTG2: null, homozygous diploid, competitive growth, glycerol, ethanol, lactate medium PMID:12134146
- MTM1: null, homozygous diploid, competitive growth, glycerol, ethanol, lactate medium PMID:12134146
- MTO1: null, homozygous diploid, competitive growth, glycerol, ethanol, lactate medium PMID:12134146
- MXR1: null, classical genetics, nonfermentable carbon sources PMID:20799725
- MXR2: null, classical genetics, nonfermentable carbon sources PMID:20799725
- MZM1: null, homozygous diploid, competitive growth, glycerol, ethanol, lactate medium PMID:12134146
- NAM2: null, homozygous diploid, competitive growth, glycerol, ethanol, lactate medium PMID:12134146
- NBP2 (adaptor protein NBP2): null, homozygous diploid, competitive growth, glycerol, ethanol, lactate medium PMID:12134146
- NDI1: null, homozygous diploid, competitive growth, glycerol, ethanol, lactate medium PMID:12134146; null, large-scale survey, nonfermentable carbon source (2% glycerol) PMID:19300474
- NFU1: null, homozygous diploid, competitive growth, glycerol, ethanol, lactate medium PMID:12134146
- NGG1: null, systematic mutation set, glycerol carbon source PMID:11907266
- NGL1: null, large-scale survey, nonfermentable carbon source (2% glycerol) PMID:19300474
- NGL2: null, homozygous diploid, competitive growth, glycerol, ethanol, lactate medium PMID:12134146
- NHX1: null, homozygous diploid, competitive growth, glycerol, ethanol, lactate medium PMID:12134146
- NIP100: null, homozygous diploid, competitive growth, glycerol, ethanol, lactate medium PMID:12134146
- NUM1: null, homozygous diploid, competitive growth, glycerol, ethanol, lactate medium PMID:12134146
- OAR1: null, homozygous diploid, competitive growth, glycerol, ethanol, lactate medium PMID:12134146
- OCH1: null, systematic mutation set, glycerol carbon source PMID:11907266
- OCT1: null, homozygous diploid, competitive growth, glycerol, ethanol, lactate medium PMID:12134146
- OMS1: null, homozygous diploid, competitive growth, glycerol, ethanol, lactate medium PMID:12134146
- OPI3: null, classical genetics PMID:27226479
- OPI9: null, homozygous diploid, competitive growth, glycerol, ethanol, lactate medium PMID:12134146
- OXA1: null, homozygous diploid, competitive growth, glycerol, ethanol, lactate medium PMID:12134146; reduction of function, classical genetics, elevated temperature (36°C) PMID:17194787
- OYE2: null, homozygous diploid, competitive growth, glycerol, ethanol, lactate medium PMID:12134146
- PAM17: null, large-scale survey, nonfermentable carbon source (2% glycerol) PMID:19300474
- PBP1: null, homozygous diploid, competitive growth, glycerol, ethanol, lactate medium PMID:12134146; null, classical genetics, non-fermentable carbon source, much slow growth rate on media containing glycerol and lactate as carbon source PMID:33984024
- PCP1: null, homozygous diploid, competitive growth, glycerol, ethanol, lactate medium PMID:12134146
- PDA1: null, homozygous diploid, competitive growth, glycerol, ethanol, lactate medium PMID:12134146
- PDB1: null, homozygous diploid, competitive growth, glycerol, ethanol, lactate medium PMID:12134146
- PDE2: null, homozygous diploid, competitive growth, glycerol, ethanol, lactate medium PMID:12134146
- PDX3: null, homozygous diploid, competitive growth, glycerol, ethanol, lactate medium PMID:12134146
- PEP12: null, homozygous diploid, competitive growth, glycerol, ethanol, lactate medium PMID:12134146
- PEP3: null, homozygous diploid, competitive growth, glycerol, ethanol, lactate medium PMID:12134146
- PEP7 (phosphatidylinositol-3-phosphate binding protein): null, homozygous diploid, competitive growth, glycerol, ethanol, lactate medium PMID:12134146
- PER1: null, homozygous diploid, competitive growth, glycerol, ethanol, lactate medium PMID:12134146
- PET100: null, homozygous diploid, competitive growth, glycerol, ethanol, lactate medium PMID:12134146
- PET111: null, homozygous diploid, competitive growth, glycerol, ethanol, lactate medium PMID:12134146
- PET112: null, homozygous diploid, competitive growth, glycerol, ethanol, lactate medium PMID:12134146; null, classical genetics, glucose (0.6%) PMID:30283131; reduction of function, classical genetics, glucose (0.6%) PMID:30283131
- PET117: null, homozygous diploid, competitive growth, glycerol, ethanol, lactate medium PMID:12134146
- PET122: null, homozygous diploid, competitive growth, glycerol, ethanol, lactate medium PMID:12134146
- PET127: null, homozygous diploid, competitive growth, glycerol, ethanol, lactate medium PMID:12134146
- PET130: null, homozygous diploid, competitive growth, glycerol, ethanol, lactate medium PMID:12134146
- PET191: dominant negative, classical genetics, mutant Pet191p overexpressed in a wild-type background PMID:18503002
- PET309: null, homozygous diploid, competitive growth, glycerol, ethanol, lactate medium PMID:12134146
- PET494: null, homozygous diploid, competitive growth, glycerol, ethanol, lactate medium PMID:12134146
- PET54: null, homozygous diploid, competitive growth, glycerol, ethanol, lactate medium PMID:12134146
- PET8: null, homozygous diploid, competitive growth, glycerol, ethanol, lactate medium PMID:12134146
- PEX11: null, classical genetics, growth on glycerol or acetate PMID:7721939
- PEX14: reduction of function, classical genetics, oleic acid PMID:33042991
- PFK1: reduction of function, classical genetics, glycerol/ethanol PMID:11221662
- PFK2: reduction of function, classical genetics, glycerol/ethanol PMID:11221662
- PGD1: null, systematic mutation set, glycerol carbon source PMID:11907266; null, homozygous diploid, competitive growth, glycerol, ethanol, lactate medium PMID:12134146
- PHO2 (Pho2p): null, homozygous diploid, competitive growth, glycerol, ethanol, lactate medium PMID:12134146
- PHO23: null, homozygous diploid, competitive growth, glycerol, ethanol, lactate medium PMID:12134146
- PHO4: null, homozygous diploid, competitive growth, glycerol, ethanol, lactate medium PMID:12134146
- PHO80: null, homozygous diploid, competitive growth, glycerol, ethanol, lactate medium PMID:12134146; null, classical genetics, non-fermentable carbon source, severe reduction in growth on glycerol-containing media PMID:37574219
- PHO85: null, systematic mutation set, glycerol carbon source PMID:11907266; null, homozygous diploid, competitive growth, glycerol, ethanol, lactate medium PMID:12134146
- PHO86: null, homozygous diploid, competitive growth, glycerol, ethanol, lactate medium PMID:12134146
- PIF1: null, homozygous diploid, competitive growth, glycerol, ethanol, lactate medium PMID:12134146
- PIM1: null, large-scale survey, nonfermentable carbon source (2% glycerol) PMID:19300474
- PKR1: null, systematic mutation set, glycerol carbon source PMID:11907266; null, homozygous diploid, competitive growth, glycerol, ethanol, lactate medium PMID:12134146
- PMP3: null, homozygous diploid, competitive growth, glycerol, ethanol, lactate medium PMID:12134146
- PMR1: null, systematic mutation set, glycerol carbon source PMID:11907266; null, homozygous diploid, competitive growth, glycerol, ethanol, lactate medium PMID:12134146
- POS5: null, systematic mutation set, glycerol carbon source PMID:11907266; null, homozygous diploid, competitive growth, glycerol, ethanol, lactate medium PMID:12134146
- PPA2: null, homozygous diploid, competitive growth, glycerol, ethanol, lactate medium PMID:12134146; null, large-scale survey, nonfermentable carbon source (2% glycerol) PMID:19300474
- PPT2: null, homozygous diploid, competitive growth, glycerol, ethanol, lactate medium PMID:12134146
- PRK1: null, large-scale survey, nonfermentable carbon source (2% glycerol) PMID:19300474
- PTC1: null, systematic mutation set, glycerol carbon source PMID:11907266; null, homozygous diploid, competitive growth, glycerol, ethanol, lactate medium PMID:12134146
- PTC7: null, classical genetics, glycerol PMID:28076776; reduction of function, classical genetics, glycerol PMID:28076776
- PTH1: null, homozygous diploid, competitive growth, glycerol, ethanol, lactate medium PMID:12134146
- QCR2: null, homozygous diploid, competitive growth, glycerol, ethanol, lactate medium PMID:12134146
- QCR6: null, homozygous diploid, competitive growth, glycerol, ethanol, lactate medium PMID:12134146
- QCR7: null, homozygous diploid, competitive growth, glycerol, ethanol, lactate medium PMID:12134146
- QCR8 (ubiquinol--cytochrome-c reductase subunit 8): null, homozygous diploid, competitive growth, glycerol, ethanol, lactate medium PMID:12134146
- QCR9 (ubiquinol--cytochrome-c reductase subunit 9): null, systematic mutation set, glycerol carbon source PMID:11907266; null, homozygous diploid, competitive growth, glycerol, ethanol, lactate medium PMID:12134146
- QRI5: null, homozygous diploid, competitive growth, glycerol, ethanol, lactate medium PMID:12134146; null, classical genetics PMID:16339141
- QRI7: null, homozygous diploid, competitive growth, glycerol, ethanol, lactate medium PMID:12134146

Child terms with annotated genes: respiratory growth: decreased rate (glycerol) (23); respiratory growth: decreased rate (ethanol | glycerol) (145); respiratory growth: decreased rate (ethanol) (5); respiratory growth: decreased rate (acetate) (1); respiratory growth: decreased rate (lactate) (2); respiratory growth: decreased rate (sodium acetate) (1); respiratory growth: decreased rate (sodium lactate) (1); respiratory growth: decreased rate (sodium pyruvate) (1)
